Organism: Danio rerio
Source: Gene Ontology annotations
Aspect: biological process
Evidence codes: IBA biological aspect of ancestor

Genes annotated directly: involved in, IBA (4):
sh3pxd2aa, noxo1b, nox5, ncf4

GO term: superoxide anion generation
The enzymatic generation of superoxide, the superoxide anion O2- (superoxide free radical), or any compound containing this species, by a cell in response to environmental stress, thereby mediating the activation of various stress-inducible signaling pathways.
Identifier: GO:0042554
Synonyms: superoxide release
Parent terms: is a superoxide metabolic process
